# D[Arg4,Lys8]VP

Organism: Homo sapiens
Source: Probes & Drugs

Targets (4):
- AVPR2 (arginine vasopressin receptor 2): biochemical pActivity 8.42
- OXTR (oxytocin receptor): cellular pActivity 6.9
- AVPR1B (arginine vasopressin receptor 1B): cellular pActivity 9.22
- AVPR1A (arginine vasopressin receptor 1A): biochemical pActivity 6.89
